# long QT syndrome 16

Organism: Homo sapiens
Source: Rat Genome Database disease ontology annotations
Evidence codes: IAGP association of genotype and phenotype

A long QT syndrome characterized by perinatal onset of markedly prolonged corrected QT (QTc) interval, 2:1 atrioventricular (AV) block, and bradycardia or ventricular tachycardia (torsades de pointes) that has material basis in heterozygous mutation in the CALM3 gene on chromosome 19q13.32. Syncope, cardiac arrest, and sudden death are common.

Genes annotated directly (1):
- CALM3 (calmodulin 3): IAGP from ClinVar; IAGP from OMIM; IAGP from ClinVar PMID:25741868; 1 more

Identifier: DOID:0070533
Synonyms: CALM3-RELATED CONDITION; LQT16
Parent terms: is a autosomal dominant disease; is a catecholaminergic polymorphic ventricular tachycardia; is a long QT syndrome
